GO term: CCR6 chemokine receptor binding
Species: Gallus gallus
Database: Gene Ontology annotations
Description: Binding to a CCR6 chemokine receptor.
Identifier: GO:0031731
Synonyms: LARC receptor binding
Parent terms: is a CCR chemokine receptor binding
Aspect: molecular function
Evidence codes: IBA biological aspect of ancestor; IEA electronic annotation

Genes annotated directly (1):
- CCL20 (C-C motif chemokine ligand 20): enables, IEA

Genes annotated directly: enables, IBA (14):
- AvBD1 (avian beta-defensin 1)
- AvBD10 (avian beta-defensin 10)
- AvBD11 (avian beta-defensin 11)
- AvBD13 (avian beta-defensin 13)
- AvBD14 (avian beta-defensin 14)
- AvBD3 (avian beta-defensin 3)
- AvBD4 (avian beta-defensin 4)
- AvBD5 (avian beta-defensin 5)
- AvBD6 (avian beta-defensin 6)
- AvBD7 (avian beta-defensin 7)
- AvBD8 (avian beta-defensin 8)
- AvBD9 (avian beta-defensin 9)
- DEFB4A (defensin beta 4A)
- P46157
